# DYRK4 (dual specificity tyrosine phosphorylation regulated kinase 4)

Organism: Homo sapiens
Source: KEA3, prePPI library
Content: binding partners predicted by PrePPI

Interacting proteins (196):
ABL2, AKT1, AKT2, AKT3, ANKRD37, APP, ATP1A1, AURKA, AURKB, AURKC, BARD1, BMX, BRCA1, BUB1, CAMK1, CAMK1D, CAMK1G, CAMK2A, CAMK2G, CAMKK2, CCNA1, CCNA2, CCNB1, CCNB3, CCNC,
CCND1, CCND3, CCNE1, CDK1, CDK13, CDK14, CDK2, CDK4, CDK5, CDK5R1, CDK8, CDKN2A, CHEK1, CHEK2, CHUK, CLK1, CLK2, CLK3, CLK4, CSNK1A1, CSNK1E, CSNK2A1, CSNK2A2, CSNK2A3, CUL3,
DAPK1, DAPK2, DAPK3, DCAF7, DDR2, DGKZ, DYRK1A, DYRK1B, DYRK2, EGFR, EIF2AK1, EP300, ERBB3, FBXO25, FES, FGFR2, GNAI2, GNB1, GRK2, GRK5, GSK3A, GSK3B, HAX1, HDAC1, HDAC2,
HIPK1, HIPK3, HIPK4, HSP90AA1, HSP90AB1, HSPA8, ILK, IRAK1, ITK, JAK2, LATS1, LIMK1, LRRK1, MAP2K1, MAP2K3, MAP2K6, MAP2K7, MAP3K2, MAP3K20, MAP3K3, MAP3K4, MAP3K5, MAP3K7, MAP3K8, MAP4K1,
MAPK1, MAPK11, MAPK12, MAPK13, MAPK14, MAPK3, MAPK7, MAPK8, MAPKAPK5, MAPRE3, MARK2, MARK3, MARK4, MASTL, MATK, MID1, MKNK1, MMS19, MYLK, NDUFA9, NEDD4, NEK3, NEK6, NEK9, NUAK2,
PAK1, PAK2, PAK3, PDGFRB, PDPK1, PHKG1, PHKG2, PIN1, PKN1, PLK1, PLS3, PPP1CC, PRKAA1, PRKACA, PRKACB, PRKACG, PRKAG1, PRKAR1B, PRKAR2A, PRKAR2B, PRKCA, PRKCB, PRKCD, PRKCE, PRKCH,
PRKCI, PRKCQ, PRKCZ, PRKD1, PRKG1, PRKX, RAD23B, RBBP4, RCN1, ROCK1, RPS6KA1, RPS6KA2, RPS6KA3, RPS6KA4, RPS6KA5, RPS6KA6, RPS6KB1, RPS6KB2, SGK2, SGK3, SIRT1, SRC, SRPK1, SRPK2, SRPK3,
STAT1, STK11, STK25, STK26, STK3, STK32C, STK4, SUMO1, SUMO2, TECR, TRIB3, TRIM28, ULK2, USP11, WDR33, YME1L1, YWHAE, YWHAG, YWHAH, YWHAQ, YWHAZ
